Gene set: communicable diseases; severe acute respiratory syndrome
Species: Homo sapiens
Database: Harmonizome dataset GAD Gene-Disease Associations
Description: disease cluster belonging to disease group infection (Genetic Association Database)
Set type: disease
Association: gene-disease associations curated from genetic association studies
Measurement: genetic association by data aggregation from genome-wide association and other genetic association studies

Genes (10):
- NOS3 (nitric oxide synthase 3)
- TNF (tumor necrosis factor)
- IFNG (interferon gamma)
- IL4 (interleukin 4)
- IL1B (interleukin 1 beta)
- IL6 (interleukin 6)
- CLEC4M (C-type lectin domain family 4 member M)
- IFNA1 (interferon alpha 1)
- IFNB1 (interferon beta 1)
- IL1A (interleukin 1 alpha)
